Mitotic G2-G2 M phases
Rattus norvegicus, Reactome, Enrichment Map gene sets

Identifier: R-RNO-453274.1
Note: members projected from human orthologs

Genes (165):
Actr1a, Adrm1, Ajuba, Akap9, Alms1, Aurka, Bora, Btrc, Ccna1, Ccna2, Ccnb1, Ccnb2, Ccnb2-ps2, Ccnh, Ccp110, Cdc25a, Cdc25b, Cdc25c, Cdk1, Cdk11b, Cdk2, Cdk5rap2, Cdk7, Cdkn1a, Cep131,
Cep135, Cep152, Cep164, Cep192, Cep250, Cep290, Cep41, Cep43, Cep57, Cep63, Cep70, Cep72, Cep76, Cep78, Cetn2, Ckap5, Clasp1, Cpap, Csnk1d, Csnk1e, Cul1, Dctn1, Dctn2, Dctn3l1, Dync1h1,
Dync1i2, Dynll1, E2f1, E2f3, Fbxl18, Fbxl7, Fbxw11, Fkbpl, Foxm1, Fzr1, Gtse1, Haus1, Haus4, Haus5, Haus6, Haus7, Haus8, Hjurp, Hsp90aa1, Hsp90ab1, Lcmt1, Mapre1, Mis18bp1, Mnat1, Mzt1,
Mzt2, Nde1, Nedd1, Nek2l1, Ninl, Nme7, Obi1, Odf2, Ofd1, Optn, Pafah1b1, Pcm1, Pcnt, Phlda1, Pkmyt1, Plk1, Plk4, Ppme1, Ppp1cb, Ppp1r12a, Ppp1r12b, Ppp2ca, Ppp2cb, Ppp2r1a, Ppp2r1b,
Ppp2r2a, Ppp2r3b, Prkaca, Prkar2b, Psma1, Psma2, Psma3, Psma4, Psma5, Psma6, Psma7, Psmb1, Psmb2, Psmb3, Psmb4, Psmb5, Psmb6, Psmb6l1, Psmb7, Psmc1, Psmc2, Psmc3, Psmc4, Psmc5, Psmc6,
Psmd1, Psmd11, Psmd12, Psmd13, Psmd14, Psmd2, Psmd3, Psmd6, Psmd7, Psmd8, Rab8a, Rbx1, Rps27a, Sdccag8, Sfi1, Sgo1, Skp1, Ssna1, Ticrr, Tp53, Tpx2, Tuba1a, Tuba4a, Tubb4a, Tubb4b,
Tubb5, Tubg1, Tubg2, Tubgcp2, Tubgcp3, Tubgcp4, Tubgcp5, Tubgcp6, Ubb, Ubbl1, Ubc, Wee1, Xpo1, Ywhae, Ywhag
